# metathoracic tarsal segment 4

Organism: Drosophila melanogaster
Source: FlyBase phenotype annotations (phenotypic class, or the anatomical structure affected)

Fourth tarsal segment of the metathoracic leg. Proximally it articulates with the tarsal segment 3, and distally with the fifth tarsal segment.

Genes whose perturbation gives this phenotype (4):
- sno (strawberry notch): sno<71e3> (heat sensitive) PMID:8287794; sno<71e1> PMID:8287794; sno<7> PMID:8287794
- bab1 (bric a brac 1): bab1<PR24> PMID:7910551; bab1<PR10> PMID:7910551
- ex (expanded): ex<e1> PMID:8269855
- kis (kismet): kis<1> (somatic clone) PMID:10021337; kis<S> (somatic clone) PMID:10021337

Identifier: FBbt:00004717
Synonyms: T3 tarsal segment 4
Parent terms: is a tarsal segment 4; is a metathoracic tarsal segment
